cholesterol homeostasis
Homo sapiens, Harmonizome dataset GO Biological Process Annotations 2023

Any process involved in the maintenance of an internal steady state of cholesterol within an organism or cell. (Gene Ontology, GO_0042632)

Link: http://amigo.geneontology.org/amigo/term/GO_0042632
Set type: biological process
Association: gene-biological process associations from curated gene annotations
Measurement: association by literature curation

Genes (73):
- SCARB1 (scavenger receptor class B member 1)
- CYP7A1 (cytochrome P450 family 7 subfamily A member 1)
- ABCG5 (ATP binding cassette subfamily G member 5)
- TSKU (tsukushi, small leucine rich proteoglycan)
- EPHX2 (epoxide hydrolase 2)
- APOA5 (apolipoprotein A5)
- DGAT2 (diacylglycerol O-acyltransferase 2)
- CYP39A1 (cytochrome P450 family 39 subfamily A member 1)
- CAV1 (caveolin 1)
- CYP7B1 (cytochrome P450 family 7 subfamily B member 1)
- APOC2 (apolipoprotein C2)
- EHD1 (EH domain containing 1)
- NPC1L1 (NPC1 like intracellular cholesterol transporter 1)
- MTTP (microsomal triglyceride transfer protein)
- ACSM1 (acyl-CoA synthetase medium chain family member 1)
- DISP3 (dispatched RND transporter family member 3)
- FABP3 (fatty acid binding protein 3)
- PLA2G10 (phospholipase A2 group X)
- TTC39B (tetratricopeptide repeat domain 39B)
- ACSM3 (acyl-CoA synthetase medium chain family member 3)
- RORA (RAR related orphan receptor A)
- APOM (apolipoprotein M)
- LIPC (lipase C, hepatic type)
- ABCA2 (ATP binding cassette subfamily A member 2)
- AKR1C1 (aldo-keto reductase family 1 member C1)
- APOA2 (apolipoprotein A2)
- MINAR2 (membrane integral NOTCH2 associated receptor 2)
- CD24 (CD24 molecule)
- ANGPTL3 (angiopoietin like 3)
- ABCB11 (ATP binding cassette subfamily B member 11)
- SOAT2 (sterol O-acyltransferase 2)
- CNBP (CCHC-type zinc finger nucleic acid binding protein)
- APOB (apolipoprotein B)
- NR1H2 (nuclear receptor subfamily 1 group H member 2)
- TMEM97 (transmembrane protein 97)
- GPIHBP1 (glycosylphosphatidylinositol anchored high density lipoprotein binding protein 1)
- NR1D1 (nuclear receptor subfamily 1 group D member 1)
- APOE (apolipoprotein E)
- LAMTOR1 (late endosomal/lysosomal adaptor, MAPK and MTOR activator 1)
- NPC2 (NPC intracellular cholesterol transporter 2)
- CAV3 (caveolin 3)
- NR1H3 (nuclear receptor subfamily 1 group H member 3)
- HDAC9 (histone deacetylase 9)
- MALL (mal, T cell differentiation protein like)
- ABCG4 (ATP binding cassette subfamily G member 4)
- CES1 (carboxylesterase 1)
- NPC1 (NPC intracellular cholesterol transporter 1)
- ABCG8 (ATP binding cassette subfamily G member 8)
- ABCG1 (ATP binding cassette subfamily G member 1)
- ABCA5 (ATP binding cassette subfamily A member 5)
- APOA4 (apolipoprotein A4)
- LIPG (lipase G, endothelial type)
- LDLR (low density lipoprotein receptor)
- LRP5 (LDL receptor related protein 5)
- CETP (cholesteryl ester transfer protein)
- INSIG1 (insulin induced gene 1)
- LCP1 (lymphocyte cytosolic protein 1)
- APOA1 (apolipoprotein A1)
- LDLRAP1 (low density lipoprotein receptor adaptor protein 1)
- XBP1 (X-box binding protein 1)
- PCSK9 (proprotein convertase subtilisin/kexin type 9)
- ABCA1 (ATP binding cassette subfamily A member 1)
- GRAMD1B (GRAM domain containing 1B)
- APOC3 (apolipoprotein C3)
- IL18 (interleukin 18)
- FGFR4 (fibroblast growth factor receptor 4)
- HNF4A (hepatocyte nuclear factor 4 alpha)
- LIMA1 (LIM domain and actin binding 1)
- PLA2G12B (phospholipase A2 group XIIB)
- SOAT1 (sterol O-acyltransferase 1)
- LCAT (lecithin-cholesterol acyltransferase)
- SIRT1 (sirtuin 1)
- RALY (RALY heterogeneous nuclear ribonucleoprotein)
